Organism: Homo sapiens
Source: ChEA3 tissue library, lung
Content: genes co-expressed with the factor in samples of this tissue

Co-expressed genes (300):
RP11-307A17.2, EYS, MGAT4C, LRRTM4, PCDHA4, GALR1, GLIPR1L2, GADL1, HTN1, RP11-153M7.3, GSG1, ZNF670-ZNF695, LDHAL6CP, C4orf36, RDH16, L2HGDH, KCNB1, ZNF519, CCDC122, RP11-10O17.1, RP11-308D16.2, OR4A14P, CYB5R5, CRYBB2P1, KLHL33,
MYLK3, AL023806.1, MED9, ASB3, UNC80, RP1-76C18.1, LINC02898, TMEM182, ACOT11, PGM5P2, MCF2L2, HERC2P5, GNRHR2, NXNL2, HERC2P8, FAM221A, DPY19L2P2, UTS2B, TBC1D32, MROH7, SHC4, AC008072.1, EPPIN, ZC3H11D, ALG11,
RP11-402K9.1, EFCAB3, TMEM212, ZSCAN30, NIBAN3, CYB5R4, REXO1L1P, ZNF471, C4BPB, XKR9, GYG2P1, RPS6KA5, TCAF2, POTEC, C15orf40, PARP15, MTRFR, ACSM2A, RP11-192H23.4, CCDC125, CYSLTR1, SLCO1A2, CFAP69, RP11-536C10.3, WTIP,
FAM47E, RP11-74M13.4, CCDC169, ADAMTSL3, CCDC30, ZNF493, ZNF788P, PACRGL, SULT1B1, RGMA, HTRA4, INO80C, BBS5, RP5-1000K24.2, FAM228B, CT476828.21, CT476828.5, ORC4, KPNA5, SKINT1L, AP002962.1, RILPL2, CECR7, OPHN1, TBC1D8B,
SPINK9, CES3, METTL21A, IGFL4, RP11-526A4.1, SLC22A25, CHRNA7, KIAA1328, HTN3, SLC35E3, ATP10B, REDIC1, CT476828.20, STK33, CFAP54, APOL4, RASEF, MYORG, TMEM45A, BLOC1S6, FOXD4L5, TCTN1, ZNF506, KIF6, ZNF793,
MIPOL1, RAD51D, HELB, RP11-47I22.4, DUX4L26, TPH2, ERVW-1, CA5A, SRD5A1, UGT8, ABCC9, DUX4L19, RP1L1, CLN5, SPP2, ANKLE1, FGF13, LRRC57, ANKRD20A3P, MAB21L3, CFAP92, ZNF562, SLC38A9, CYP46A1, STK3,
FSIP2, TECRL, FAM241A, NEGR1, ZNF445, ANKRD20A8P, CHP2, FTO, SPTLC3, COL28A1, PATE4, GRIN2B, SERPINA10, WDPCP, CAPS2, KIR3DX1, DYNAP, CYP3A5, AC008565.1, TTC7B, ATP9B, GTF2IP13, XKR4, PDE6A, ODF2L,
EFCAB6, C2CD3, TSSC2, TEX9, SCART1, OR7E94P, HLA-L, ZNF37BP, CCDC90B, LCLAT1, ASPA, LRTM3, ABHD12B, GOLGA8F, USP33, CDH8, AC073333.1, MTO1, ABCA9, TOGARAM2, INTU, TBC1D29P, NME7, FBXO15, ADH4,
FRK, ZNF705G, RPL3L, ROCK1P1, NANOG, AC009299.4, CTC-281F24.3, CACNB4, NEDD4, KCNK6, RP11-9J18.1, SLC14A2, FAM135B, SHISA9, HHLA1, KIAA2012, STARD8, UNC13C, PPIP5K2, B4GALNT2, GABRG3, RP11-432M8.5, PGBD2, PCSK5, OPRM1,
RP11-749H20.3, MORC4, AKR1B15, GRAMD4P7, A1BG, DRAXIN, CDC27P1, SPATA6L, RP5-1063M23.3, DNAH8, ZNF556, SCD5, TRIM73, DNTTIP2, FAM90A24, PKD1L2, USP17L11, RP11-203I2.2, DNM1P46, RGSL1, NOPCHAP1, TCP10L3, ACSM2B, USH2A, CCDC144A,
AC008132.13, FERRY3, SULT1C5P, CCDC148, TMEM192, RPAP2, SLC27A5, SLC9A4, ZNF585A, ZNF429, TTC34, ZDHHC15, FAM153B, C2orf81, PDE12, RP11-484L7.2, ASTN2, SLC22A8, OR11A1, ZNF667, ABRAXAS1, GOLGA6A, CHST12, ZNF480, KATNAL2,
AC004813.1, EPB41L4A, PEAK1, CTD-2554C21.2, IGHVII-30-43, DELEC1, OPRD1, KCNE4, CDC27P3, DDHD1, USP6, NQO2, DUX4L25, MTCO1P1, UGGT2, HERC2P4, HINFP, SLC2A5, KCNV1, IYD, NAV3, LPA, ABCC12, FOXL2NB, THUMPD1

Transcription factor: ZKSCAN3 (zinc finger with KRAB and SCAN domains 3)
